GOMF_PHOSPHATIDYLSERINE_LYSOPHOSPHOLIPASE_A1_ACTIVITY
Mus musculus, MSigDB 2026.2.Mm, GO molecular function

phosphatidylserine lysophospholipase A1 activity

Exact source: GO:0120560

Members (6):
Lipc Abhd12b Lypla2 Pnpla7 Pla1a Abhd12
